Organism: Homo sapiens
Source: MSigDB 2026.2.Hs, GO molecular function

Members (48):
SMAD7, TFDP3, SNIP1, NFIB, DAXX, TFAP2A, KEAP1, NR0B2, LYAR, TAF1, PIAS4, HEXIM1, DNAJB1, ID1, NFKBIL1, SRI, ANXA4, ID2, CTNNBIP1, PIAS1, ELK1, ZNF451, NKX3-1, TSC22D3, HSPA1A,
TRIB1, ID4, SIN3A, TAF3, TCF23, NCOA2, MDFI, PIAS2, PURA, TRAPPC2B, NFKBIA, LEF1, SIRT1, ID3, PASD1, SMAD6, PKD1, PKD2, WWP2, HES6, DDIT3, PIAS3, DACT1

Gene list: GOMF_TRANSCRIPTION_REGULATOR_INHIBITOR_ACTIVITY
transcription regulator inhibitor activity
Exact source: GO:0140416
